# protein localization to cilium

Organism: Caenorhabditis elegans
Source: Gene Ontology annotations
Aspect: biological process
Evidence codes: IBA biological aspect of ancestor; IMP mutant phenotype

A process in which a protein is transported to, or maintained in, a location within a cilium.

Genes annotated directly (1):
- bbs-1 (BBSome complex member BBS1): acts upstream of or within, IMP PMID:22922713 | involved in, IBA

Genes annotated directly: involved in, IBA (7):
- tub-1 (Tubby protein homolog 1)
- daf-10 (Intraflagellar transport protein 122 homolog)
- ift-139 (Tetratricopeptide repeat protein 21 homolog)
- arl-6 (ADP-ribosylation factor-like protein 6)
- ifta-1 (Anaphase-promoting complex subunit 4-like WD40 domain-containing protein)
- ift-20 (Intraflagellar transport protein 20 homolog)
- bbs-4 (BBSome complex member bbs-4)

Further genes annotated to more specific terms (25):
mksr-1, mks-6, odr-4, ccep-290, arl-13, odr-1, unc-101, daf-25, nphp-4, mapk-15, tax-6, rpi-2, grdn-1, mks-5, mksr-2, hgrs-1, dct-14, dpy-23, K07C11.10, mlt-4, T28D6.4, nphp-2, mks-2, tmem-107, odr-8

Identifier: GO:0061512
Parent terms: is a protein localization to organelle
Child terms with annotated genes: protein localization to non-motile cilium (15); protein localization to ciliary membrane (9); protein localization to ciliary inversin compartment (3); protein localization to ciliary transition zone (10)
